DYRK3
Homo sapiens, Harmonizome dataset Kinase Library Serine Threonine Kinome Atlas

dual-specificity tyrosine-(Y)-phosphorylation regulated kinase 3. This gene product belongs to the DYRK family of dual-specificity protein kinases that catalyze autophosphorylation on serine/threonine and tyrosine residues. The members of this family share structural similarity, however, differ in their substrate specificity, suggesting their involvement in different cellular functions. The encoded protein has been shown to autophosphorylate on tyrosine residue and catalyze phosphorylation of histones H3 and H2B in vitro. Alternatively spliced transcript variants encoding different isoforms have been identified. [provided by RefSeq, Jul 2008] (NCBI Entrez Gene Database, 8444)

Set type: kinase
Association: substrate-kinase associations from high-thorughput phosphoproteomics data
Measurement: protein phosphorylation by PSPA

Genes (100):
- HIC1 (HIC ZBTB transcriptional repressor 1)
- ANKRD34A (ankyrin repeat domain 34A)
- SCAF1 (SR-related CTD associated factor 1)
- TAL1 (TAL bHLH transcription factor 1, erythroid differentiation factor)
- SIRT6 (sirtuin 6)
- KMT2B (lysine methyltransferase 2B)
- TTN (titin)
- THRAP3 (thyroid hormone receptor associated protein 3)
- MCM4 (minichromosome maintenance complex component 4)
- PPP1R1A (protein phosphatase 1 regulatory inhibitor subunit 1A)
- PPP1R1C (protein phosphatase 1 regulatory inhibitor subunit 1C)
- PDE3B (phosphodiesterase 3B)
- KATNA1 (katanin catalytic subunit A1)
- TRA2B (transformer 2 beta homolog)
- REM2 (RRAD and GEM like GTPase 2)
- CAMSAP2 (calmodulin regulated spectrin associated protein family member 2)
- CDK12 (cyclin dependent kinase 12)
- CDK13 (cyclin dependent kinase 13)
- RPS6KA4 (ribosomal protein S6 kinase A4)
- MKI67 (marker of proliferation Ki-67)
- SNPH (syntaphilin)
- GFPT1 (glutamine--fructose-6-phosphate transaminase 1)
- GFPT2 (glutamine--fructose-6-phosphate transaminase 2)
- TRA2A (transformer 2 alpha homolog)
- PPP1R1B (protein phosphatase 1 regulatory inhibitor subunit 1B)
- PPP1R18 (protein phosphatase 1 regulatory subunit 18)
- CENPA (centromere protein A)
- PLEKHA4 (pleckstrin homology domain containing A4)
- CREBZF (CREB/ATF bZIP transcription factor)
- DESI1 (desumoylating isopeptidase 1)
- SH2B2 (SH2B adaptor protein 2)
- PHLDB1 (pleckstrin homology like domain family B member 1)
- PBRM1 (polybromo 1)
- TBC1D9 (TBC1 domain family member 9)
- PELI1 (pellino E3 ubiquitin protein ligase 1)
- CEP170B (centrosomal protein 170B)
- ZNF638 (zinc finger protein 638)
- BICD2 (BICD cargo adaptor 2)
- TNFRSF1A (TNF receptor superfamily member 1A)
- TBX18 (T-box transcription factor 18)
- IFNAR2 (interferon alpha and beta receptor subunit 2)
- SON (SON DNA and RNA binding protein)
- SACK1H (scaffolding CK1 anchoring protein H)
- TRPS1 (transcriptional repressor GATA binding 1)
- RBM15 (RNA binding motif protein 15)
- BOP1 (BOP1 ribosomal biogenesis factor)
- SRSF2 (serine and arginine rich splicing factor 2)
- PHRF1 (PHD and ring finger domains 1)
- TBX21 (T-box transcription factor 21)
- GRAMD1B (GRAM domain containing 1B)
- OBSCN (obscurin, cytoskeletal calmodulin and titin-interacting RhoGEF)
- CYS1 (cystin 1)
- USB1 (U6 snRNA biogenesis phosphodiesterase 1)
- ANKRD33B (ankyrin repeat domain 33B)
- RARA (retinoic acid receptor alpha)
- CCAR2 (cell cycle and apoptosis regulator 2)
- PCNX3 (pecanex 3)
- HDAC5 (histone deacetylase 5)
- HDAC4 (histone deacetylase 4)
- HDAC9 (histone deacetylase 9)
- SRRM1 (serine and arginine repetitive matrix 1)
- WDR4 (WDR4 tRNA N7-guanosine methyltransferase non-catalytic subunit)
- BAHCC1 (BAH domain and coiled-coil containing 1)
- CHERP (calcium homeostasis endoplasmic reticulum protein)
- EOMES (eomesodermin)
- NLGN2 (neuroligin 2)
- MTX1 (metaxin 1)
- SCRIB (scribble planar cell polarity protein)
- EMD (emerin)
- LRRC1 (leucine rich repeat containing 1)
- MLXIPL (MLX interacting protein like)
- ZFP91 (ZFP91 zinc finger protein, atypical E3 ubiquitin ligase)
- PCM1 (pericentriolar material 1)
- PHLPP1 (PH domain and leucine rich repeat protein phosphatase 1)
- SRRM2 (serine/arginine repetitive matrix 2)
- SLC38A12 (solute carrier family 38 member 12)
- ASCL2 (achaete-scute family bHLH transcription factor 2)
- KIF1C (kinesin family member 1C)
- ZFP36 (ZFP36 zinc finger CCCH-type)
- SNX11 (sorting nexin 11)
- PPIP5K2 (diphosphoinositol pentakisphosphate kinase 2)
- METTL14 (methyltransferase 14, N6-adenosine-methyltransferase non-catalytic subunit)
- SHKBP1 (SH3KBP1 binding protein 1)
- MAP3K1 (mitogen-activated protein kinase kinase kinase 1)
- DGKZ (diacylglycerol kinase zeta)
- ANK1 (ankyrin 1)
- SGIP1 (SH3GL interacting endocytic adaptor 1)
- RBM8A (RNA binding motif protein 8A)
- RALY (RALY heterogeneous nuclear ribonucleoprotein)
- SPTBN1 (spectrin beta, non-erythrocytic 1)
- CCDC9 (coiled-coil domain containing 9)
- PRP4K (pre-mRNA processing factor kinase PRP4K)
- ASH1L (ASH1 like histone lysine methyltransferase)
- ZNF212 (zinc finger protein 212)
- IRF2BP1 (interferon regulatory factor 2 binding protein 1)
- DISP2 (dispatched RND transporter family member 2)
- RBM12B (RNA binding motif protein 12B)
- UBR5 (ubiquitin protein ligase E3 component n-recognin 5)
- ZNF318 (zinc finger protein 318)
- PRDM1 (PR/SET domain 1)
